Organism: Mus musculus
Source: Enrichr library Allen Brain Atlas
Set type: genes expressed above or below the brain average in a brain structure
Resource: http://www.brain-map.org/

Up-regulated or higher (301):
C3ORF58, Patl1, Gpr63, Tmem154, Dap, Frs2, Rgs3, Fzd7, Rdh11, Pcsk6, Tmem145, Acsbg1, Ptpn21, Tas1r1, Reln, Prex2, Rbm20, Als2, Impdh1, Srpk3, Foxh1, Ets1, Smarcd2, Vwa5b1, Cep76,
Pitpnm1, Pelp1, C1ORF21, Them4, Rps6ka1, Hbegf, Man2a2, Tie1, Opn3, Il16, Htr1b, Cyth3, Hk2, Smg1, Atp2a3, Mfap5, Cdh15, Timp4, Nfatc4, Nfia, Rgl3, Phactr3, Lalba, Tnc, Prkx,
Trpc3, C21ORF91, Dusp5, Fam107b, Tpst2, Ryk, Cercam, Bdkrb1, Actl9, Phf8, Atxn7l1, Slc20a2, Iglon5, Dgkd, Tmc8, Inpp5b, Zfp219, Pspc1, Kcna10, Rnf43, Kitl, Adgrf2, Dnm3, Etv4, Strn3,
Zp1, Hepacam, Grm4, Chmp6, Chrna1, Myog, Paqr6, Myod1, Zic2, Fkbp5, Ptprb, Mesp2, Gng13, Otog, Chd7, Slc9a5, Prpf38b, Slc16a11, Foxp4, Gata5, Gipc2, Lrrc32, Ptprz1, Snai1, Tor3a,
Gabra6, Cherp, Kcnc1, Scnm1, Slc35c1, Selenom, Ttll5, Lta, Prdm16, Stmn2, Ppp6r2, Arl11, Snai2, Zbtb46, St8sia2, Kcnk10, Wscd2, Nipal4, Krt84, Fam107a, Dpf3, Pmm2, Tbx10, Crtam, Creg1,
Ski, Tcof1, Stk17b, Rtel1, Erc1, Phc2, Neurod1, Pcdhga2, Dnajc12, Nbr1, Cables1, Pax6, Syne1, Or51e1, Atn1, Nfe2, Cxcr1, Npas3, Ebf1, Fshr, Pcp2, Sphk2, Or1n2, Gpr33, KIAA0247,
Foxn4, Lgr6, Unk, Pcbp4, Tmem174, Hnf1a, Asph, Exph5, Cd300a, Zfp36l1, Rpgrip1, Tmem109, Mtus1, Slc22a4, Tmem234, Zfp687, Efhb, Specc1, Fmod, Psd2, Asb2, Cdc42ep4, Elovl4, Ptch1, A4gnt,
Slc1a6, St3gal2, Dao, Pla2g2e, Lgi4, Odf2, Arhgap31, Ahr, C8ORF76, Vmac, Fosl1, Mmp24, Nherf1, Pim1, Ankrd53, Snrnp200, Lhx1, Pepd, Fam117a, Ptpn22, Arap1, Max, Snrk, Grin2c, Kcnt1,
Tmem177, Marchf4, Zic1, Bcar1, Col18a1, Gprc5c, Rundc3b, Arhgap33, Nobox, En2, Gpr149, Arhgap5, Wnt3, Nat8b-ps, Piwil4, Chn2, Psen2, Mpzl1, Plxdc1, Tmem91, ZNF717, Gfm2, Il2rb, Pycr1, Cd37,
Mybpc3, Casq2, Cbln3, Hif3a, Astn2, Ubox5, Isx, Vim, Pla2g2f, Pou5f1, Coro2b, Msr1, Sox14, Cnksr3, Cbln1, Akt2, Aff1, Or51b6, Zfp846, Appl2, Stap2, Pax3, Strc, Pcgf2, Git2,
Slc4a4, Gdf10, Pde5a, B3galnt2, Lgr4, Wiz, Plekho2, Fxn, Tex261, Slc9a3, Pcdhgc3, B3gnt5, Grid2, Btg1, Card6, C15ORF27, Galnt13, Syvn1, Cdc42bpa, Rasal3, Hipk2, Fabp2, Adamts12, Mnat1, Foxa2,
Itpripl2, Ntn1, C9ORF131, Lhpp, Srgap2, Prag1, Foxp3, LOC100507656, Ubn2, Mpp7, Fgf7, Ptprr, Zhx3, Tjp2, Dusp10, Lnx2, Celsr1, Lrrc52, Cep295nl, ISY1-RAB43, Metrn, Ablim1, Rcor2, Pkp3, Mmp25,
Ptprm

Down-regulated or lower (300):
Ipo4, Dennd1b, Mapk8ip3, Gabrg3, Col16a1, Wdr6, Atxn10, Pink1, Capn7, Tra2b, Fam50a, Lta4h, Rpl7a, Mpp1, Nol6, Meis2, Snurf, Slc17a6, Nsun2, Pcdh11x, Usp11, Uqcrc1, Cpsf2, Chga, Fabp3,
Fto, Col6a2, Kdm4b, Robo1, Snapc1, Txndc5, Ap2m1, Tppp, Marcksl1, Rpl15, Tfcp2, Tsr2, Dynll1, Angel2, Eipr1, ZNF773, Gabra3, Hsf4, Trex1, Zbtb1, Gabrb3, Blvra, Phka2, Tceal6, Syngr3,
Senp7, Pld3, Cops6, Chrm3, Prmt1, Tubb2a, Ubr4, Cdk4, Nme5, Gfra1, Fcgr2b, Acsl1, Meox2, Stmn1, ZNF483, Stxbp6, Fam98c, Ly6h, Angptl3, Cd200, Dedd, Psmd1, Map6d1, Wdr35, Vps54,
Bpgm, Trp53, Hk1, Elp3, H2az1, Gnb2, Erlin1, Ankrd24, Rgs4, Cox7a2l, Rtn3, Cpne6, Dnajc24, Cacna2d1, Scarb2, Ssbp4, Cox19, Cdh8, Pfn2, Cstf2, Mest, Zdbf2, Crhbp, Nxph1, Cdkn2c,
Ica1l, Gtpbp4, Akap11, Fscn1, C15ORF57, Nxf1, Nsfl1c, Stard4, Hdac3, Cela1, Sod1, Bhlhb9, Pfdn5, Ddhd1, Atp5mf, Uchl1, Stau2, Thap4, Vsnl1, Rps23, Chst1, Fsd1, Srp72, Lrrc7, Rab27b,
Galntl6, Bscl2, Nol12, Kctd4, Nap1l2, Trp53bp1, Asb7, Rps28, Cdk9, L1cam, Zswim6, Shoc2, Pam, Agpat4, Resp18, Vstm2b, Crtac1, Caskin2, Stip1, Lmna, Hs6st2, Atp2b4, Matk, Lingo1, Stx16,
Btrc, Mmachc, Dpysl5, Ttc3, Lsm14a, Tro, Mapk11, Rps24, Fig4, Nol3, Nrp2, Ids, Pla2g6, Chrna2, Kif1a, Arhgap4, Cpa4, Abcd1, Sntg1, Rpl37a, Insyn2a, Zcchc12, Jam3, Ralyl, Rgs17,
Ppia, Rab3c, Fbxo3, Fcho1, Sec61a2, Alg5, Apc, Slc6a7, Mak, Mospd3, Fstl5, Ntpcr, Znrd2, Pld2, Amotl1, Exosc5, Sez6l2, Dpysl2, Keap1, Rps6, Asphd2, Pdlim7, Plcl1, Hsd17b11, Cer1,
Ylpm1, Slit2, Chrna7, Smurf1, Hsph1, Arl6ip1, Stard3nl, Galns, Rpl6, Tdrd7, Copg2, Gpx4, Fam171b, Drc3, Ugdh, Gan, Tceal9, Tbc1d14, Ctss, Rasgrf1, Rasgrf2, Tfpi, Reep5, Ccdc81, Slc25a11,
Rpl8, Ran, Kctd10, Klhdc8a, Fcho2, Pcyox1, Psma7, Scoc, Bmpr2, Evl, Chd5, Rpl10, Pgrmc1, Slc1a1, Sem1, Arvcf, Rhob, Fbxl2, Actr1a, Ddx39a, Oprl1, Fdps, Rcn2, Tcea2, Nt5dc1,
Rpl23, Csmd3, Csnk1e, Rcan2, Rpl5, Cbln2, C12ORF50, Hdac11, Oscp1, Prkacb, Rasa1, Slc22a17, Zdhhc20, Lin7b, Med11, Ttc7, Rps21, Ccdc124, Snca, Rpl27a, Nop56, Enah, Tsn, Wdr47, Anapc2,
Pafah1b2, Sgsm1, Nrsn1, Hmgb4, Gpc1, Tmem179, Adck1, Hap1, C3ORF67, Vwa5b2, Swi5, Rnf168, Cmas, Erh, Glra2, Rps19, Mycbp2, Carmil3, Arf5, Rps16, Irx3, Eml2, Trerf1, Slc25a12, Rps8

Gene list: Crus 1, molecular layer
